GO term: negative regulation of epidermal growth factor-activated receptor activity
Species: Macaca mulatta
Database: Gene Ontology annotations
Description: Any process that stops, prevents, or reduces the frequency, rate or extent of EGF-activated receptor activity.
Identifier: GO:0007175
Synonyms: down regulation of epidermal growth factor receptor activity; down-regulation of epidermal growth factor receptor activity; downregulation of epidermal growth factor receptor activity; EGF receptor downregulation; negative regulation of EGF receptor activity; negative regulation of EGFR activity
Parent terms: is a negative regulation of epidermal growth factor receptor signaling pathway; is a negative regulation of protein tyrosine kinase activity; is a negative regulation of signaling receptor activity
Aspect: biological process
Evidence codes: IBA biological aspect of ancestor

Genes annotated directly (1):
- ERRFI1 (ERBB receptor feedback inhibitor 1): involved in, IBA
